KCNS3 (Homo sapiens): relations recorded in MSigDB transcription factor motif sets

KCNS3 has its expression controlled by CEBPD; EGR4; FOXN1; FOXO4; GATA1; LEF1; MAZ; MYOD1; POU2F1; RELA; REPIN1; SP1; TCF12; TEF; TFAP4; ZEB1.